Disease: Environmental Illness
Species: Rattus norvegicus
Database: Rat Genome Database disease ontology annotations
Description: A polysymptomatic condition believed by clinical ecologists to result from immune dysregulation induced by common foods, allergens, and chemicals, resulting in various physical and mental disorders. The medical community has remained largely skeptical of the existence of this 'disease', given the plethora of symptoms attributed to environmental illness, the lack of reproducible laboratory abnormalities, and the use of unproven therapies to treat the condition. (From Segen, Dictionary of Modern Medicine, 1992)
Identifier: DOID:9003858
Synonyms: Environmental Hypersensitivity
Parent terms: is a allergic disease; is a Disorders of Environmental Origin
Child terms with annotated genes: sick building syndrome (1); multiple chemical sensitivity (2)
Evidence codes: ISO sequence orthology

Genes annotated directly (2):
- Ptprd (protein tyrosine phosphatase, receptor type, D): susceptibility, ISO PMID:27281273
- Xpc (XPC complex subunit, DNA damage recognition and repair factor): susceptibility, ISO PMID:26655675

Further genes annotated to more specific terms (3):
- Pnpla6 (patatin like domain 6, lysophospholipase)
- Sod2 (superoxide dismutase 2)
- Cyp2c6 (cytochrome P450, family 2, subfamily C, polypeptide 6)
